telomere maintenance via recombination
Danio rerio, Gene Ontology annotations

Any recombinational process that contributes to the maintenance of proper telomeric length.

Identifier: GO:0000722
Parent terms: is a telomere maintenance; is a mitotic recombination
Aspect: biological process
Evidence codes: IBA biological aspect of ancestor

Genes annotated directly (2):
- rad50 (RAD50 homolog, double strand break repair protein): involved in, IBA
- tep1 (telomerase-associated protein 1): involved in, IBA
